GO term: plasma membrane of growing cell tip
Species: Saccharomyces cerevisiae S288C
Database: Gene Ontology annotations
Description: Any plasma membrane part that is part of a growing cell tip.
Identifier: GO:1902929
Synonyms: growing cell tip plasma membrane part; plasma membrane part of growing cell end; plasma membrane part of growing cell tip
Parent terms: is a plasma membrane of cell tip; part of growing cell tip
Aspect: cellular component
Evidence codes: IBA biological aspect of ancestor

Genes annotated directly (1):
- RAX2 (Rax2p): is active in, IBA
